# MP:0008511 thin retinal inner nuclear layer

Organism: Mus musculus
Source: Enrichr library MGI Mammalian Phenotype 2017
Set type: genes associated with a phenotype

Genes (26):
- Barhl2 (BarH like homeobox 2)
- Lrit3 (leucine-rich repeat, immunoglobulin-like and transmembrane domains 3)
- Clcn7 (chloride channel, voltage-sensitive 7)
- Large1 (LARGE xylosyl- and glucuronyltransferase 1)
- Mcoln1 (mucolipin 1)
- Prdm13 (PR domain containing 13)
- Lama1 (laminin, alpha 1)
- Fscn2 (fascin actin-bundling protein 2)
- Gnat1 (G protein subunit alpha transducin 1)
- Lgr4 (leucine-rich repeat-containing G protein-coupled receptor 4)
- Sema4a (sema domain, immunoglobulin domain (Ig), transmembrane domain (TM) and short cytoplasmic domain, (semaphorin) 4A)
- Saxo6 (stabilizer of axonemal microtubules 6)
- Atoh7 (atonal bHLH transcription factor 7)
- Pomgnt1 (protein O-linked mannose beta 1,2-N-acetylglucosaminyltransferase)
- Trim2 (tripartite motif-containing 2)
- Pou4f2 (POU domain, class 4, transcription factor 2)
- Sod2 (superoxide dismutase 2, mitochondrial)
- Syne2 (spectrin repeat containing, nuclear envelope 2)
- Bmp4 (bone morphogenetic protein 4)
- Apoe (apolipoprotein E)
- Rorb (RAR-related orphan receptor beta)
- Rho (rhodopsin)
- Mab21l1 (mab-21-like 1)
- Rpl24 (ribosomal protein L24)
- Otx2 (orthodenticle homeobox 2)
- Bhlhe22 (basic helix-loop-helix family, member e22)
